Gene set: insc
Organism: Homo sapiens
Source: Harmonizome dataset GeneRIF Biological Term Annotations
Set type: biological term
Association: gene-biological term associations from literature-supported statements describing functions of genes
Measurement: association by literature curation
inscuteable homolog (Drosophila). In Drosophila, neuroblasts divide asymmetrically into another neuroblast at the apical side and a smaller ganglion mother cell on the basal side. Cell polarization is precisely regulated by 2 apically localized multiprotein signaling complexes that are tethered by Inscuteable, which regulates their apical localization (Izaki et al., 2006 [PubMed 16458856]).[supplied by OMIM, Mar 2008] (NCBI Entrez Gene Database, 387755)

Genes (2):
INSC, ITGA2B
